# Malignant neoplasm of prostate

Organism: Homo sapiens
Source: DisGeNET, curated associations
Class: Neoplastic Process

Associated genes (616):
AR, PTEN, BRCA2, CHEK2, APC, CDH1, MSMB, SPOP, MXI1, CCND1, CTNNB1, FGFR4, KRAS, TGFBR2, HOXB13, NKX3-1, SRD5A1, KLK3, BRCA1, KLF6, EPHB2, NBN, PIK3CA, RNASEL, HNF1B,
TP53, PCAT1, ZFHX3, SLC22A3, CTBP2, RFX6, LDAH, LMTK2, FOXP4, PALB2, EHBP1, FGF10, POLK, NAT2, PARP1, AHR, AKT1, APEX1, ATM, BCL2, BGLAP, CALCA, CALR, CASP9, CAV1,
CCND2, CDKN1A, CDKN1B, CENPF, CHD1, CLU, COMT, CREBBP, CYP1A1, CYP1B1, CYP3A4, CYP17A1, CYP19A1, ACE, NQO1, DNMT1, DNMT3B, EGF, EGFR, EGR1, ERBB2, ERCC2, ERG, ESR1, ESR2,
ETV1, ETV4, EZH2, FGF2, FOXO1, FOLH1, GJA1, NR3C1, GRPR, GSK3B, GSTM1, GSTP1, GSTT1, HIF1A, HMOX1, FOXA1, HPN, HSD3B1, IGF1, IGFBP3, IL6, CXCL8, IL10, KLK2, LEP,
EPCAM, MDM2, MET, MLH1, MME, MMP9, MSR1, MTHFR, MYC, NFE2L2, NOS3, OGG1, SERPINE1, PAWR, PIK3CB, PIK3CD, PLAU, MAPK3, PTGS2, PTHLH, CXCL12, SHBG, SLC5A5, SOD2, SOX2,
SPINK1, SRD5A2, ST14, STAT3, AURKA, TERT, TGFB1, TLR4, TMPRSS2, TPD52, UGT2B15, UGT2B17, VDR, VEGFA, VIM, VIP, XRCC1, PSCA, NCOA3, MAD1L1, AKR1C3, TNFSF10, MBD2, ZBED1, GDF15,
NDRG1, VAV3, AGR2, IL24, SIRT1, BRD4, AMACR, SETD2, CCHCR1, RNF43, ELAC2, DAB2IP, GSTK1, MIR21, ANXA1, AZGP1, CTSB, CYP3A5, ETV5, ICAM1, IL18, JAK2, NCOA1, CAMKK2, TMEFF2,
EAF2, HOXD3, SERPINF1, PML, SELENOP, TGFA, NRP1, NCOA2, JAZF1, SCHLAP1, BAX, BMP7, HSD17B3, IDH1, IGFBP7, IL2, KMT2A, MPO, PRKDC, ADAM9, SLC39A1, TRPM4, DCAF6, CYP3A43, IL27,
NAT1, BRAF, ERBB3, GPX3, HSD3B2, STMN1, PON1, PPARA, TOP2A, UXT, PAK6, HMGN5, NEAT1, ADRB2, ALOX5, ATF3, DDR1, IRS1, NGFR, PIK3R1, SULT1E1, SULT2A1, TPT1, EIF3H, TNFRSF10A,
GREB1, TLR6, KLK5, TET2, CD276, SERPINA3, AOX1, RUNX1, CTSD, CYP2E1, DEFB1, LPAR1, EPHX1, FHIT, GHR, LPL, MMP13, MSH3, MT2A, NUCB2, PIK3R2, PRKCZ, RB1, RRAS, CX3CL1,
SMARCA1, SPOCK1, SSX2, SULT1A1, PRDX2, EZR, XPO1, USP7, MED12, ABCC4, TXNRD2, EHF, GNMT, ZBTB7A, ADI1, STEAP4, MIR106A, ABO, ANXA3, BIRC5, FASLG, B2M, CLDN3, CLDN7, DAG1,
GADD45A, FOXC1, GSTA1, GSTM3, IGF2R, IL16, LIFR, MAP3K1, MIF, PDHA1, PLAUR, PODXL, VPS52, SLC7A1, MAP3K7, VCP, KMT2D, H4C8, ONECUT2, HDAC6, CDK2AP2, BAZ2A, LZTS1, CDK12, IL17RC,
ARG2, ATR, BAD, BNIP3, CAPNS1, CCNH, CSRP1, EMP1, ACSL4, FBLN1, GCNT1, GGT1, PDIA3, HMGB2, HPGD, HSD17B1, HSPA1A, IL1RN, ITPR1, JAK1, LAMC1, LDHB, LRP2, MBD1, MUC4,
PCDH8, PDE4D, PENK, PMS1, PPP2R2A, PVR, RAD23B, RAG1, RLN2, TERC, TIMP4, KDM6A, ZIC2, ZBTB16, PPFIBP2, EIF3A, ALDH1A2, CYP7B1, LITAF, BCAR1, NCOR1, SETDB1, MYBBP1A, WASF3, STARD3,
IL17RD, PARD3, TBL1XR1, TXNDC5, CREB3L4, KLKP1, ABR, ALAD, ANXA4, BMPR1B, CBR1, CD9, CDC27, CDH13, SLC31A1, CRYAB, CST6, CYP2C19, ETV3, EWSR1, GALNT3, HNRNPH1, HRAS, ID3, IGFBP6,
ITGB3, M6PR, MTAP, PAX6, PPL, PPP3CA, EIF2AK2, PRSS8, PTPRC, PTPRK, NECTIN2, ARID4A, ROBO1, RPL10, RPS19, RXRA, SULT2B1, TAP1, TMF1, TRAF1, WNT10B, ARHGEF5, BAP1, USO1, MBTPS1,
HERPUD1, SPON2, PGRMC1, ADAM28, RALBP1, CBX1, AKAP13, SPEN, SF3B1, SSBP2, SENP6, PHGDH, EFEMP2, IRAK4, DCXR, LRP1B, CASZ1, NOL8, ATAD3A, ALOXE3, ABCG5, EPS8L3, MACIR, ACHE, ALOX12B,
ATP7B, ZFP36L2, CAV2, CDH12, CHD3, TPP1, CNN3, COL5A1, COL15A1, CST1, CYP2A6, CYP2C18, CYP11B2, DNASE1L2, EHHADH, EMP3, ERF, GNG5, GOLGA4, GRB7, HBG1, HBG2, FOXA3, HOXB9, HSP90AB1,
IL6ST, INS, JUP, LAMB2, MC2R, MYCL, NAGLU, NFIC, CNOT3, NPPA, NPR3, P4HB, SLC26A4, PDZK1, PGAM2, SERPINB10, PITX3, PRRX1, PRKACB, DNAJC3, PRNP, RNASE4, ROBO2, RPL11, RPL12,
RPN2, ACSM3, ITSN1, SLC4A2, SLC12A2, SSR2, SURF4, TBXAS1, TBX3, TCN2, TCP1, TLR5, TMOD1, TMSB4X, TPBG, TPD52L1, HSP90B1, TST, TYMS, U2AF1, UCP3, UCK2, UMPS, ZFAND5, BRPF1,
KAT6A, AAAS, ARID1A, H2BC8, CUL3, NDST2, BCAS1, DEGS1, B4GALT4, MATN4, CREG1, CPNE3, CLDN9, ZMYM3, GRHPR, GSTO1, EI24, KEAP1, REC8, TOM1L1, PDZK1IP1, PATJ, OLFM1, FBLN5, IVNS1ABP,
CELF2, STARD10, KDELR1, SERINC3, ERP29, SPINK5, ADAMTS8, PKP3, DHX30, ZNF292, ERP44, FAF2, ARL6IP1, JMJD6, PDS5A, RPRD2, MGA, JADE2, AHCYL2, SDF2L1, CIZ1, CLIC4, ZBTB20, LCE2B, PLEK2,
TJP3, TNFRSF21, DHDH, KLF15, THYN1, PSMC3IP, NOX3, COL5A3, ITSN2, CRYL1, RLIM, PIGP, WAC, PTRH2, RASD1, RAB4B, WNT4, HAO1, DNAJC10, PDP1, SAMD9, RNF31, APPL2, RFK, TBC1D2,
STAB2, NAGK, CHD7, RNF130, SELENOS, ASH1L, DIABLO, TCEAL7, SMARCAD1, NIPAL3, USP28, KMT2C, ENPP5, SIL1, NDST4, MYH14, GSTCD, CLPTM1L, PCDH11Y, GUCD1, CHD6, ACRBP, ZNF160, INTS4, FBXO44,
CHST14, TIRAP, ANTXR2, PAQR4, SPATA18, NCOA7, ASZ1, TAF1L, SESN3, PYHIN1, IGSF5, ARID2, UNC13D, TTC9C, RGMB, SP5

UMLS: C0376358
